GO term: protein autoprocessing
Species: Dictyostelium discoideum
Database: Gene Ontology annotations
Description: Processing which a protein carries out itself. This involves actions such as the autolytic removal of residues to generate the mature form of the protein.
Identifier: GO:0016540
Parent terms: is a protein processing
Aspect: biological process
Evidence codes: IBA biological aspect of ancestor; IEA electronic annotation

Genes annotated directly (4):
- DDB_G0282337 (hypothetical protein): involved in, IEA
- DDB_G0292186 (NDT80/PhoG-like protein): involved in, IEA; IBA
- DDB_G0293934 (NDT80/PhoG-like protein): involved in, IBA
- rcdK (NDT80/PhoG-like protein): involved in, IBA
